# r3 part of basointermediate reticular formation

Organism: Mus musculus (genes given as human orthologs)
Source: Harmonizome dataset Allen Brain Atlas Adult Mouse Brain Tissue Gene Expression Profiles
Set type: tissue
Association: gene-tissue associations by differential expression of gene across tissues
Measurement: gene expression by in situ hybridization

High expression (380):
KRT16, ACOT13, KDM2B, PGM3, DOCK5, PGGHG, EFCAB11, HAUS1, TRIM7, COQ7, NSRP1, TMEM127, BRCA2, PLD1, DIP2C, CCT6A, DCP1B, LRRC69, NOX3, TFF3, USP39, ATP8B1, VPS33B, BPIFB1, INSL6,
DGUOK, ADAMDEC1, FNDC8, LPP, YPEL5, WEE1, IFT122, TLL1, OR56A3, MKRN3, MRGPRF, NDUFAF5, CHAF1A, ARMCX6, SNRPD3, ABRA, IL22RA1, IFNG, SUPT16H, ERCC5, COPE, COX14, GTF2A1L, AMBN, RTN2,
INA, SLC39A7, ZCCHC17, XTBD1, LOC730159, INCA1, TMPRSS12, NOL9, TMEM87A, UAP1, RIGI, FANCA, PTK6, MRPL9, BCL2, SLC16A12, C14orf119, TBX15, PARG, GRK4, BBS5, ADAM23, TTF2, GGCT, C9orf72,
NKRF, NYX, STAT2, NBEAL2, SNRNP48, FNDC10, DDX47, KLHL29, RGS6, FANCD2OS, RNF128, CHRNA1, PSMD5, TMEM62, TMTC3, GTPBP3, DBX1, CAPN15, WDR75, MED31, GSTM1, TBXAS1, TYSND1, SMG8, RAB30,
PHOSPHO2, NOL6, WARS1, OXLD1, KIF26B, FYTTD1, MRPL18, CSGALNACT2, RHOJ, ACADM, PCDHA2, REG1A, HECW1, GLCCI1, TRIM36, NAPSA, TTC9C, LRIT2, ZNF275, ERMP1, BCAS3, FOXJ3, NUDT11, PRSS42P, PHYKPL,
SNN, MID1, UQCC6, G6PC3, MIA3, CHCHD2, EMC4, BLOC1S6, OR2T8, UBE2V2, TMIGD1, GPHA2, TMEM165, ERC1, ITPKC, PRRX1, CHCHD1, PDCD2, TXNRD1, PALS1, OMD, IFNK, POLR3G, PTCD2, NAPB,
ORAI1, PAQR5, GGA3, ZFP3, PRKDC, RHOV, RAMAC, TAS2R46, CCDC8, GARIN5A, KCNA2, CHRNE, CASP9, PIGQ, TGFB1I1, ARHGAP44, SGO1, PIF1, HPF1, CHRAC1, CCDC124, DDX3X, PAQR8, ATP6V0A1, CAND2,
DNAJC1, KLF1, CD48, DDT, MYO1A, NDFIP1, CAND1, TONSL, MITD1, AP2M1, CLRN3, ISCA2, ZSCAN29, EPG5, KCNA3, SPAG9, NCAPG, TCF25, AQP11, PRSS22, NODAL, CLEC10A, ASB1, CCDC138, INTS4,
FANCM, FAM78B, PLEKHG3, PDE6B, ZNF319, ACRV1, DCK, MOB2, BAP1, MARCHF10, MYH14, EID3, TEX35, PSMD13, PLEKHA8, TFE3, SLC27A3, CCDC92, C1orf216, ZNF169, RP1, TRAF7, CDH23, PRODH2, EEF1D,
GLRB, ABCF2, HGSNAT, ELP3, CARMIL2, SLC29A2, IKBIP, SMAD9, PCMTD1, ELAPOR2, NLRP6, FAM163A, CNST, TAS2R60, ADPRM, BLOC1S5, NACC2, RPUSD4, TAOK2, SUSD1, SMARCE1, NXPE3, VPS37A, DNAJC9, SIPA1L2,
SLC36A1, ATP6V0B, BRAT1, DENND2C, OASL, AMER1, NUDT21, A1BG, BATF, RAVER1, DUS2, SACK1D, ZNF106, KPLCE, SDAD1, NUDT18, NEU2, CHEK1, ZSCAN30, DDX59, CPTP, CREBL2, PPP1CB, UROD, MRPL35,
ATP7B, TAGLN3, KLHL20, TMEM252, PREPL, NSUN4, UNKL, EPRS1, ZNF276, MTMR2, SMU1, OR4B1, MDH1B, PLAC8, ABHD17A, UCP3, WDTC1, CDR2L, ATG4B, CRISP1, TEDC1, CPAP, S100A9, MRFAP1, EIF4G3,
BCL2L13, SEPTIN4, AIP, VPS41, GTF2E1, MTRFR, TRIM8, PKD2L1, MOSPD3, ZDHHC19, MBNL1, UQCRHL, TTC1, TFAP2D, KLHL18, RASSF5, CSRP3, RAPGEF6, ECI1, KBTBD3, NIPBL, YES1, AGRN, JAK3, SLC25A17,
APOBR, TRPM8, ELMO1, SDHAF3, ESYT1, GLRX, TIMM23, RIDA, BBS4, UBLCP1, RECQL5, MYH7, TMEM256, LPCAT1, SLC35A3, TADA2B, IARS2, IFNLR1, SH3GLB2, MEGF11, ATPSCKMT, NDUFAF2, RINL, RORC, USP49,
TMEM192, PGCKA1, ATP5PB, TEFM, PNKP, RD3, PLEKHF2, CCDC89, TRIM66, UIMC1, TENT5D, TOM1L2, ZNF707, SPNS2, XDH, MAGEB18, RND2, LGI3, PEX13, MYOF, BICD1, GLB1, MUL1, AKAP10, PRCP,
YARS1, OSGEPL1, LYPD6B, NCKIPSD, NDC1

Low expression (301):
STKLD1 G2E3 VAMP7 CLDN19 MNMIP1 KMO CEP57L1 TOM1L1 MCOLN2 HES5 SEPTIN12 ARL13A KCNK5 SEC61A1 TMEM202 CENPK RS1 PSMD8 CACNA1S CA12 NMU GKN2 MTARC2 C1QTNF3 CD177
SERPINB9 YAE1 SERPINA10 MARCHF4 CXCL17 MTX1 HS1BP3 NNMT SPAG8 GRXCR1 ZNF778 PCDHGA12 GPR33 TAS2R31 CNKSR1 CNOT8 SLC66A1 POLR2D ELK3 MARCHF1 CYP20A1 FYCO1 SPATA25 FBXO6 SLC22A6
RPL27 CPED1 TMEM100 SCUBE3 MMP28 PATE2 KLF15 ATF7IP2 SRA1 KIRREL3 DPYD TASOR LCA5L SLC22A16 TICAM2 NCKAP5 AQP2 SPIC HERC6 HLF ICAM5 LUM NR3C1 NDP MRO
PDE11A AKR1C4 TCP11L2 ODAD4 TTPA TNIK TTPAL VASH1 ISLR2 KRT79 TMEM121B ATP7A APBB1IP WIPF1 CALB1 LRG1 FKBP5 CCDC73 AMOTL2 ARID5A KRTCAP3 ST14 IFIT1B MTHFS LAMC1
SLC68A1 CTNND1 GPR15 MYLIP ADGRF2P LCP2 ALPK1 PCK2 ZDHHC6 FOXO1 HOXC12 MSN TM9SF1 SLAMF9 ACBD7 EGFR RFX6 SAXO2 TMEM221 TSLIG2 CENPE RORB COL1A1 DBX2 SLC31A2
CDT1 PCDHGB5 CXCR1 RIPOR2 USP46 MFGE8 FAT4 C3AR1 BMP2K C17orf75 DSG1 SLC17A9 HIC1 PALLD SPAM1 PLA2G4F LRRC8B BAZ1A FKBP10 TAC1 EEF2KMT ARHGAP1 ANKDD1B ZNF446 FSCN3
AJAP1 ASB11 PCDHGA7 THBS2 MRPL33 KDM8 CCNG1 DPEP1 YPEL1 ZFP41 TNRC18 CTNNB1 RAMP1 PAQR6 RNF212 PKNOX2 HK3 ZBTB37 SVBP F10 COMMD7 CACNA1G MUC15 MRC2 NHLRC3
GATA2 ITGAL FZD3 EYA1 HOXA3 LPCAT3 PCDHGA10 SCGB1A1 LOXL4 OPN4 HPS1 IL21R ANG CYRIA MOV10 GDF2 SCRN1 DSCAML1 CELF3 FOXL1 MMP10 MZF1 FRMD6 GRK3 MGST2
TNS3 CTDSP1 PIP5K1B GNAI2 S100A13 GALR3 ETV2 NCCRP1 CNFN TMOD4 CAV3 P2RY6 SRGAP1 CYP7B1 ANKS4B GPBP1 OR4D6 RNASE11 GSC ZMAT1 ZBTB22 SH2D1A OR2V2 SPATC1 ETV4
RGS14 ERCC8 PIK3R6 MEF2C SLCO2B1 PLXNB2 HYAL4 NPM3 ZNF616 POU4F2 INF2 GMIP H2AC25 MAPK4 ZER1 ST8SIA6 SYNE2 DTX3 CYP3A7 RBM39 GLDN TMEM47 SLC16A7 KLK10 TMEM91
HK2 SH2D6 MMD FLI1 HAND1 PNP MEI4 PPM1M SAMD8 ASTN2 PCDHGA9 ACADVL SPATA46 SLC44A4 POP4 CENPP PTPN2 PCDHGB3 COMMD1 KCNIP2 PBLD GALNT18 ABCA9 RTN4RL1 ADAM11
ALAS2 SLC22A14 SCUBE2 ARPC5L HPS4 CHRNG KLF5 ZNF362 SF3B3 BCAR3 TINAGL1 BSX COX7A1 TNFAIP8 RPL21 CCSAP ARL4A COL4A3 PP2D1 NRROS HOXC9 S1PR3 TSPAN14 PABPN1L SULT1B1
ZBTB44
